Organism: Mus musculus
Source: miEAA, miRTarBase mature

microRNAs (4):
- mmu-miR-125b-5p
- mmu-miR-351-5p
- mmu-miR-670-5p
- mmu-miR-125a-5p

microRNA set: Snrnp40
